# Adenocarcinoma, Endometrioid

Organism: Homo sapiens
Source: Enrichr library DisGeNET
Set type: genes associated with a disease
Resource: https://www.disgenet.org

Genes (63):
POLE CDKN2A S100A4 ESR1 CD24 EPHB4 CCN1 ARID1A PIK3CA ELAPOR1 TP53 MSH3 PTEN MTA1 MIR206 SPARC BRAF CXCR4 MSH6 NBR1 PTGS2 FGF9 ZEB1 ALDH1A1 RASSF1
ACSL5 LHCGR HNF4A AHR MUC16 CTNNB1 MIR205 AFDN CXCL8 SLC2A1 PROM1 ETV5 EGFR NKX2-1 MLH1 RUNX1 KRAS DENND1A IRS1 PMS2 CD44 CIC MDM4 ABCC1 PAX2
NDC80 SPEN OLFM4 BAX PGR TGFB1 MKI67 SHBG PROK1 CCL22 MSLN PKN1 ERBB2
